Disease: typical adult-onset autosomal dominant demyelinating leukodystrophy
Species: Mus musculus
Database: Rat Genome Database disease ontology annotations
Description: An adult onset demyelinating leukodystrophy characterized by autonomic abnormalities, pyramidal and cerebellar dysfunction, and symmetric demyelination of the CNS, presenting in the fourth or fifth decade of life, and that has material basis in a heterozygous tandem genomic duplication on chromosome 5q23 that results in an extra copy of the lamin B1 gene (LMNB1), but also alters regulatory sequences that affect expression of other genes.
Identifier: DOID:0060785
Synonyms: ADLD; adult-onset autosomal dominant demyelinating leukodystrophy; adult-onset autosomal dominant leukodystrophy; adult-onset leukodystrophy; autosomal-dominant or late-onset type Pelizaeus-Merzbacher disease; multiple sclerosis-like disorder
Parent terms: is a autosomal dominant disease; is a adult onset demyelinating leukodystrophy
Evidence codes: IAGP association of genotype and phenotype; ISO sequence orthology

Genes annotated directly (5):
- Adar (adenosine deaminase, RNA-specific): ISO from ClinVar PMID:15955093
- Eif2b5 (eukaryotic translation initiation factor 2B, subunit 5 epsilon): ISO from ClinVar PMID:25741868
- Htra1 (HtrA serine peptidase 1): ISO from ClinVar
- Lmnb1 (lamin B1): IAGP from MouseDO; ISO PMID:16951681; ISO from ClinVar PMID:25741868
- Notch3 (notch 3): ISO from ClinVar PMID:15834040
